# tail of caudate nucleus, left

Organism: Homo sapiens
Source: Harmonizome dataset Allen Brain Atlas Adult Human Brain Tissue Gene Expression Profiles
Set type: tissue
Association: gene-tissue associations by differential expression of gene across tissues
Measurement: gene expression by microarray

High expression (1304):
CCDC196, TECTA, PDE7B, ENTPD3, C22orf31, LINGO3, RYR3, LRPAP1, SLMAP, C6orf141, MACROD2, FAM168B, TMEM44, FBXL21P, OBSCN-AS1, GPAT2, NOB1, KCNAB1, TEX15, LINC00319, MAPKAP1, GNAL, DLX6, HEY1, PASK,
CORO2B, ANGEL2, TRIML2, CCDC150, OSBPL8, RAD54L, PDE10A, METTL9, CHMP3, HACD2, IVNS1ABP, PCP4L1, MIEN1, PCNT, KRTDAP, KREMEN1, TK1, ATP2B1, ADAM12, YARS1, CHST15, GNG7, CYRIB, ADRA2C, GTF2H5,
TPBG, GPR155, ST8SIA3, DBF4, PDPK1, STRN, ALKBH8, ME3, PDE1B, MRPL35, BBS2, CARNMT1, IGF2BP3, PPP1R7, LOC729683, PPP1CA, MSH3, SGIP1, ZNF615, PLEK, PMEPA1, EML1, USP25, ZFP69B, GPR52,
DGKI, GPHN, DRD1, HTR4, FBH1, WNT6, ZNF732, RYR2, LINC00239, NCEH1, SDCBP, DACT2, METTL8, YPEL1, RGS9, ANKRD34B, KHDC1L, ZSWIM6, SFN, ALG8, G2E3, PACS1, SOWAHA, IL17RA, CLVS1,
GUCY1A2, ARAP2, ANKRD20A11P, PTPDC1, REXO1, DCX, PDE8B, ULK1, CCDC88C, CORT, NOS1, JAKMIP1, LRRC10B, PLBD1, TLNRD1, WFDC2, NPTN, STRIP2, H1-9P, RPS6KA5, ZWILCH, PDZD2, BCR, RGS7BP, SLK,
CD8A, MAP3K14, NQO1, ARPP21, CREM, CMPK2, RRP1B, RASD2, PPP3CA, HSPBP1, KCNH4, ANKRD20A3P, NPY5R, ANO3, CORO7, GLI3, FBXO3, ANKRD20A5P, PTPN7, SLC32A1, FBXO46, RIC8B, SUN3, ACRV1, NSG2,
SIPA1L1, DGKB, RCN1, SSBP4, MAPK4, BATF3, NIPAL1, NCAN, PATE2, UBR7, AASDHPPT, ADAMTS3, LOC643923, MZT1, CDIN1, FOXP1, SLC25A37, FAT3, PPP2R2B, DIAPH2, TANK, MERTK, ACR, WDR17, TEF,
PPP1R1A, GP1BB, TOMM70, ANKRD20A9P, SLC9A7, ST3GAL5, HTR1D, SLC25A23, TOGARAM1, IGFBPL1, RGS14, LPIN2, S100PBP, ZNF432, ANKRD20A8P, RAPGEF1, DACH1, TAC1, NRN1L, SCN4B, MN1, TAS2R1, SERTAD4, ATP13A3, UCHL3,
ERICH4, INPP5A, LDAH, CACNG1, ACTN1, TPT1P9, NT5C3B, BAIAP2, UPB1, SH3RF2, GUCY1A1, SIK3, SLC38A6, ACTR3C, CCDC7, FRRS1L, ECPAS, SBSN, DPY19L3, FTO, TMEM131L, ONECUT3, MEIS2, LOC283701, LARGE2,
LPL, KCNJ1, KL, RBM20, RNPC3, FHDC1, FNBP1L, ATG16L1, TEKT5, CNNM1, KPRP, ZSCAN5B, SMARCD1, GPR88, TMEM272, MYB, TDRD12, RPL27A, TRERF1, DKK3, FAM78A, ECD, HHIPL1, TBC1D10C, ARPP19,
FAM171A1, KCNIP2, SEZ6, NCDN, NR1I3, KCTD1, JCAD, LRRC39, OTUD4, SYNDIG1L, KCNJ5-AS1, SCARB1, GINS3, HPCA, ZMAT2, RIPPLY3, OTOF, LOC399815, TRIM71, HS3ST5, KLB, PRB2, OAF, MYO9A, TESC,
PPP1R1B, RAP1GAP, PRB1, DCPH1, CLIC2, LINC01551, ONECUT2, GAD2, RASGRP2, NPPB, OPN4, CCDC39, ELMOD1, GALNT1, BCL11B, ANKRD20A13P, MINDY4, LTB4R, ADK, FZD2, GPR149, WNT10A, RPF1, SLC30A4, BCL2L10,
ADCY5, ZNF516, CENPO, ADORA2A, DCLK3, SYTL5, SNX27, SMAD7, WNT2B, MTHFD1, CLDN12, LRRTM3, CEP126, GABPA, CAP1, DNMT3A, COCH, BATF, SLITRK2, VLDLR, PTPN5, TMEM94, PARP11, SMAD3, PCDH10,
PARS2, AUTS2, RAB40B, APOC2, SLC34A1, ZNF91, PEAK1, CYP1B1-AS1, MXRA7, PHACTR1, CALCOCO1, SFTA1P, TMEM45A, OVGP1, PWWP2B, USP2, FAM162A, BMP6, S100Z, DGKH, DDIT4L, C1QTNF4, DIAPH1, NETO2, NIN,
LOC440084, B3GNT2, GPR63, C2CD2L, CA12, GPR158, EPHA7, LOC400684, OMD, WWP1, CDC40, MYL6B, B3GALT5-AS1, CDR2, PDYN, ANKS1B, GPR6, CDK17, RBM12B-AS1, CTXN1, KCTD17, TMEM120B, LRRC7, PPP1R9A, LOC100294033,
METTL26, ANKMY2, FTCD, TDRD5, ADAMTS19, CDO1, KCNK2, DLX5, LINC00158, WDHD1, TBC1D32, IGSF5, LRRK2, ZBTB24, PLA2G10, NEDD4L, NDUFAF8, GPR139, EFR3B, COA6, DGAT2, GABRA4, CALM2, CYP46A1, PENK,
ADCY3, TPT1, TMEM143, ACVR1C, DAPK1, SMPD3, TLE1, DRD2, SEM1, DCC, RGS20, NBPF22P, WDR27, GVINP1, SRGAP1, ROCK2, SORBS1, EDEM1, NUDT9P1, EMX2OS, IKBIP, FBXL16, FAR2, TYR, MAN1A2,
MTCH2, PRR19, LOC389834, HRH2, NDUFS3, GML, CENPK, PELI1, RACGAP1, COL25A1, WIPF3, PRB4, SLC25A30, TRIQK, CCDC78, SNN, PHLDB3, YJEFN3, RNF150, RFT1, ERBB4, CFTR, RNF32-DT, ZNF467, RBFOX1,
FZD4, TBC1D26, NFATC2, COL1A1, MAN1A1, ROBO2, EIF4E3, EDN1, TLE4, ACTN2, F12, SPEG, KLHL13, DNAH6, FLACC1, DENND1B, ASIC1, ZC3HAV1L, CD52, LMO7, MARK2, LRP3, LINC00632, ADISSP, OVCH1,
WWC1, DOCK4, VLDLR-AS1, TCAF1, TMEM158, RHPN1-AS1, MYCL, KIAA0753, H2BC12, LIMD2, LAMP5, RARB, FASTK, DDO, MMD2, MED9, ZFAND5, DENND1C, MGAT4A, HMGXB3, LRP12, PRKAG2, CACNA1H, ZNF93, CFAP96,
PNMT, CDH6, SPRY1, SACS, MBD2, EEIG1, SH2D5, KLF5, ABHD17C, ANKRD45, ALDH3A2, SHISA7, ASCC3, ZMYM6, ANAPC1P1, CNMD, DUSP23, JPH1, KDM5B, VWDE, PLB1, DCTN1-AS1, PRELP, INTS7, NDUFA3,
APLF, CACNA2D4, CEBPA-DT, SNTG1, RERG, TBC1D10A, MLLT3, RPS27, MAPK1, ADCY9, INHBA, KCNA4, NAALAD2, TANC2, PTGDR, PTPN11, TRAIP, SH3YL1, FAM95C, MPPED2, NUCB2, CAVIN4, ATXN7L2, ABLIM2, ANAPC1,
SLC30A1, CPLX2, KLHL2, CNFN, CALHM6, PNPLA5, PTPRN2, HSPB9, PPP1R16B, EYA1, NUDT1, EIF5, CXCL1, ZNF710, PTGIS, HTR3A, IFT43, BSPRY, CPT1C, RASL10B, RPS6KA2, C11orf24, MMAA, FRA10AC1, CCNY,
ALPK1, LOC442113, SLC26A8, TOMM34, INSYN2A, TBC1D8B, TSPYL5, RRP7A, DDX54, PIANP, MCTP2, PGAP6, ERCC6L2, KIRREL2, ZNF106, GHRLOS, FOXO1, LYAR, GIT1, ZNF883, TEX46, ARMH1, CMKLR2, FAM90A1, HACE1,
RTTN, PTBP3, TRIM51G, CCDC47, PAM16, FAS, C8orf48, ZNF469, DNAH2, R3HDM4, ICMT-DT, PLK2, LOXHD1, TMOD3, UBE3D, TNIK, ADIPOR1, GPR85, MLF1, SHCBP1, EGR2, DOCK11, CDH11, UBR5, NTAN1,
TDRD9, NUP93, BBOF1, ANKRD26, PRDM16-DT, C10orf67, TRIB1, FAM149A, SIRAL1, DNAJC28, PIK3R4, GTF3A, METRN, ANKRD13A, ELAVL1, SNRPA, ANHX, BRAF, SLC6A13, RSAD2, GOLGA8CP, ACTR3BP2, NEK10, GSTM2, TRIM49,
ZC3H12C, MTFR1L, USP37, PPP2R5D, EGR4, PRXL2A, PPP2R2A, AP1S3, DNAI1, TMEM254, BZW2, DDX10P2, FKRP, FYRD1, CNR1, SPATA1, LRRN1, STRN4, CFAP107, CPO, MOB3B, CHEK2, CNTNAP3P2, SKA3, RDH10,
ANKRD18A, FBLN1, RHPN1, CROCCP3, SPATA13, ARPC3, DTWD1, IRAK1BP1, RAB11FIP2, MECOM, APOC1, FRS2, PABPC1, MYBBP1A, SMARCD3, GMDS, LINC00574, PREX2, LRRTM2, ARL6, DDX28, SLITRK6, NPAS4, C5orf24, EVPL,
RHOJ, CRIPAK, ENDOU, ATP8A1, GRAMD2A, LEMD3, FRAT2, PRKCH, BCAS4, RGS2, REM2, NHP2, CNKSR2, CMBL, ANKRD19P, PRKCD, UCA1, XPO5, ZNF682, CABLES1, MARCHF7, ERLIN1, DLG3, SATL1, B3GALT1,
MAP3K5, SYNPR, MTMR12, MINK1, ITGAE, OPA1, GSTM2P1, SIX3, TERT, SEC14L1, HCFC1R1, ABHD12B, UTRN, CFAP68, SPRED1, ZFP69, SLC25A6, KLHL15, CTPS2, LGI1, PCP4, KRTAP10-5, CRYBG3, SETD3, CEBPB,
HABP4, SNX32, GRM3, NEXN, LOC100289026, ZNF510, TPD52L1, FAM204A, FLJ44635, TMEM86B, MCOLN3, OBSCN, HIGD2A, MSH2, RAB40AL, TAMM41, RBBP5, DLC1, PNLDC1, UGT2B17, PRKCB, C7orf57, CARM1, P2RY14, DHRS4,
ANGPT2, FBLN5, DMKN, CYP2C8, SORCS1, C4orf50, CHP2, NEB, EP400, RIN1, ANKRD30BL, POU3F1, ANKRD36BP2, SLC25A51, UTP4, ESYT2, RSPH1, RHPN2, KLHL25, EIF3M, CCDC122, THSD4, TRMT61A, ALB, FKBP1A,
PPIL6, LACTB, SLC4A3, PCNX1, UPF2, ITFG1, ARMC2, ACTR3B, SLC68A1, TMEM8B, TBC1D28, RPS20, CFAP69, RPA4, TBL1X, TMEM131, PABPC1L, KIF22, KLF8, PNO1, PLCB2, MGC45800, SLC35D1, RGS8, CACNA1E,
PDGFRL, SOX1, DAW1, LRRC37A6P, GREB1, WASF1, RPS6KA6, WNT16, RANGRF, MARCHF10, ZNF714, ZBTB43, RNF10, LOC100131532, GADD45A, EQTN, UBQLN2, MYLK4, DNAAF11, YY1P2, KIF24, TUSC3, AQP4-AS1, GPD2, NPY1R,
HSD11B2, PHKA1, ZNF511, ZNF138, PCDHGA1, LOC644450, CACNA2D3, NBEAL1, SEC61B, ITGA9, TBL1Y, RUNX1, PDCD11, PCDHB5, H4C16, ANKRD33B, C5, SIVA1, PRDM11, SESN3, PPM1N, ZSCAN5A, EPCAM, OR1E1, CDK7,
DHRS4L1, CISD3, INF2, NUCKS1, MTPN, LOC389607, CYP1B1, USP17L8, TMEM50A, CDH4, SMIM30, EPB41L2, ICMT, TNFSF13, PALS2, ASPHD2, TRIM69, AGAP2, DRAXIN, CHST11, WARS2, EIF2AK4, PLK4, SMOC2, CDHR1,
RPS6KA3, WIF1, HYDIN, TMEM91, MARK4, TRIM51EP, ZBTB2, RLBP1, KCNG3, HTR7P1, DBP, UROS, VSIG1, MAFIP, LOC730098, ELAPOR1, TMEM87B, HSPH1, ZNF443, FAM217A, CAMK2B, LRRC43, DPY19L2P2, NPY, ANKRD20A12P,
RAD54B, PVT1, TPT1P4, RNF44, LOC100289058, CASTOR1, LOC100129781, DSE, CDH26, ZXDA, GSTM1, DOCK7, MPST, CENPS, LDB1, WDR44, LAMB2, RPRML, SCIN, NTRK3, CPSF7, LINC02249, ARGLU1, CYLD, ERICH3,
SLC4A4, GEMIN5, JPH3, PDP1, RIIAD1, DUSP8, UQCC5, RNF5P1, PMM2, DRC11, MRPS17, HERC2P2, DCT, ANKRD36BP1, RPS19, NETO1, CPNE5, NCKAP1, CLMB, DUSP14, HDGFL1, CAV2, SESN1, DYRK1B, OLA1,
TAS2R9, NCBP1, ENTPD7, SPEF2, SAXO4, STIM2, TSC22D1, TTC22, GUCY1B1, VSIG2, ZNF534, ASPDH, IER3, ZMYND11, EPHA6, ACTN3, HERC3, TNNC2, PUM3, UBL3, ANO2, SPMIP6, HEATR3, H2BC4, DIO3OS,
SLC1A2, GGTA1P, PRMT8, MYH7, STK26, DGLUCY, METTL1, LRBA, FHOD1, F3, ZNF473CR, SGK3, UBE2R2, SLCO1C1, NOVA2, PPP2R5C, LRRC56, MCM3, PLCB1, ZNF808, LOC100131826, TFPI, MTX3, RNF7, FAM133B,
HTR2C, TRAPPC10, CD226, FER1L4, CSAG1, PPP4R4, KIRREL3, CRACR2A, CASP9, ATP11C, SLC12A5, EFHC1, RCSD1, ZBTB47, RNF6, CCDC34, RABL2B, SREK1IP1, KHSRP, NBN, MDH1B, NDUFAF2, TCP10L3, RXRG, DBN1,
SLC60A2, CACNG4, NXNL2, GNAO1, NPAS2, GNG5, SUGP2, TDRP, KICS2, BORA, CD58, CCDC102B, PI15, LMBR1, NDUFAF6, EGR3, STOM, AMPD2, SERPINE1, TMEM184A, H2AJ, SLC12A8, PHF20L1, FGF13, MRPL34,
CCDC6, DAP, LRRTM1, TATDN2, PRR23B, PLPPR1, RUNDC1, LRTM2, OR5T3, TTC3, MAPK6, WDR86, TRAF5, TMEM67, ERCC6, GPC5, IL10RA, SIX1, CD79A, RWDD3, KDM1B, CFAP184, NID1, TOMM5, GSG1L,
MTND4P12, NPHS1, TIGD1, SFXN2, VIM, ZNF75A, FOXD4L4, CCDC77, LRRC32, HEXB, ETNPPL, CTTNBP2, MMD, TOP1P1, DLGAP3, CRNKL1, BBS12, ADAMTS14, NXF5, PPP1R8, LOC100289350, INTU, CHEK2P2, LINC02693, ANKRD20A7P,
CCDC169, RPL14, FAM184B, MGC2889, PBX2, SLC3A1, LOC440934, AFAP1, RBBP4P1, LYVE1, MYO10, YWHAZ, SUSD4, KRT222, LOC730110, RIMKLB, FRMPD1, IGSF22, STIM1, ZNF41, ISL1, ZNF831, ZAN, RIF1, LOC100132261,
DENND2C, DESI1, F11R, LINC00479, P2RY1, SDC1, SACK1D, C8orf44, THNSL1, CALCRL, CYFIP2, PTPRG, CD302, ADD2, MTERF3, PCDHB8, STK31, FRK, NDST3, CUTA, RALGPS2, RIMS4, CSRNP3, PAK6, GAS7,
RCC1, ADGRV1, HES4, DEFB129, ANP32D, TUBGCP3, FTL, PACRGL, PSMA3-AS1, AP1G2, ZNF66, LOC145837, ZNRF3, CABIN1, PCDHGC5, ARL5A, ACTB, TRIM8, TRIM33, MPRIP, ITIH3, TCTN1, CASP7, HAND1, EIF2A,
ABAT, NENF, NOL8, SLC6A12, MAGEB1, PCMTD2, CDK19, NDUFAF7, DPP6, CIT, YTHDF3, PLEKHA2, PALM, EEPD1, TDRD3, PRSS35, ABITRAM, PLSCR5, PCDHB3, PODN, COX5B, RBMS1, SSR4P1, NT5E, POLR3B,
SAYSD1, PACRG, ABCG1, RANBP3L, FFAR4, TNFAIP2, RIPOR1, MPC2, ITGB7, NCBP2, MATR3, YY1, SLC2A4, CHMP1B, LOC728470, DPY19L2P4, LDLRAD4, AKAP5, MARCHF4, TBC1D30, GCC2, PSMG4, FLRT1, KRTAP4-2, CFAP251,
ARNT2, NXF2, CHEK1, AMY2A, NF2, ITGAV, RPL4, GRB10, CFH, LOC401131, EPAS1, NHLH1, TCERG1, KTN1-AS1, RGS5, DGKE, TTC12, C19orf53, A2ML1, PALLD, FAM95B1, FAM110A, SLC35F3, CNST, C2orf81,
TMEFF1, UBQLN4, PDLIM7, SAMD5, KRTAP4-12, TKTL1, GPATCH11, SLC39A8, PITPNC1, CDK6, ZMYM3, AMZ2, ZNF140, GIMAP5, EEF1A1P24, CHRDL1, HTR1B, HS6ST3, RPS6KC1, ARHGAP27, KRTAP10-9, KRTAP10-7, PUS7, ZNF141, ALG13,
SUFU, SLC1A1, SAT1, FAM120A

Low expression (310):
PRKAR2A, ACOT9, TCEAL9, RPL13P5, ASL, CKAP4, AIG1, HACD1, NUDT16, PAIP2, RANBP1, DLG5, CPEB1, LOC730101, AQP11, CCDC186, HSF2, TMEM108, AHNAK2, SEPTIN9, HDAC9, MORF4L1, EAPP, MAGI3, EVI5,
PIM1, ALDH1L2, NAGK, TUBB4B, RTCB, UBA1, KLF11, PALM3, TINF2, GNAI1, PRELID3A, TGOLN2, RCCD1, ACTR10, HDAC5, STRIP1, CDADC1, RNGTT, SIDT1, CORO1C, UBE2Z, NAE1, MAGED2, OGFOD3, TIMM10B,
HSPA8, ARMCX6, SNX8, TCERG1L, TSPAN33, MPP3, MYC, YWHAQ, INAFM1, INSIG1, LOC100268168, THAP8, L3MBTL1, GNAI3, PPP1R17, DPYSL2, CIB2, TUBA1A, GPKOW, GPSM1, CARD19, TCEAL6, TUBB7P, NOL3, RUFY2,
LDLR, SPATS2L, RNF19A, PCK2, NGLY1, TMEM184B, RIOK3, HTRA2, CEP63, TNPO3, SC5D, LURAP1L, STMN1, AK1, USP27X, ELAC1, RNF149, DCUN1D5, PSMC1P9, TOM1, SNX14, GOLGA7B, ORC2, MSANTD4, AP1M1,
SAP18, ESYT1, RTL8A, MAGEH1, COL21A1, HIVEP1, SORL1, TTPAL, HSD17B11, IGDCC3, PRR13, REXO2, GAN, CTH, BTN3A3, PPM1J, SERINC3, DSTN, ADRA2A, MPDZ, IFITM10, LIMK1, PGAP4, TRO, SMIM29,
MEGF9, TMEM230, GNAS, SNX30, GAREM1, TCEAL7, TMEM237, APOL2, TMEM65, CRAT, DNAAF2, ZNF544, CTNNBIP1, TEX30, FDPS, PRMT2, CXXC5, TCEAL3, SLC27A4, PTS, RAB4A, SLC6A15, PIP4P2, SNX24, CA10,
EXOC8, ACYP1, RAB35, RETREG1, SCPEP1, RDH11, AVEN, MAP1LC3A, BPGM, PSMC1, THAP7, WDR36, LRRC75B, SPECC1L, BEAN1, RNF170, NSFL1C, ZSCAN16, FANCE, HDHD2, APOO, VPS8, PLEKHH2, KLRG1, LIN52,
C9orf72, TUBA1C, TSTD3P, PYGB, TRAPPC3, EEA1, TMED3, CCDC167, MOSPD3, PDP2, EML2, SVBP, SLC9D1, SQSTM1, MCRIP1, STX12, FLT3, CREB1, TMIE, LYRM1, RAB37, APBB1, C1QTNF12, CAMK2G, CSKMT,
UBQLN1, PSMG1, SNX29P2, UBE2F, NRBP1, NECTIN1, DNAJA1, TMX4, NSDHL, APMAP, GOLM1, LSM1, CLCN7, PSMC1P4, GPR68, ZDHHC22, VBP1, SEC62, HPCAL1, FDFT1, EFHD2, SELENOF, RAB14, TMEM267, GSDME,
FAM47E, LINC00294, KBTBD2, GOSR2, PRH2, JKAMP, EBPL, OBSL1, THG1L, BTBD3, CCDC136, MAPK8, WSCD1, ADCYAP1, CDK9, CRBN, CHD6, SDF2, LOC124685, ZMYM5, TPGS2, ZNF641, CDC42, CA13, FAM241A,
CDC42SE1, SLX1A, PGD, FAHD1, CTSD, SLC25A36, ACAT2, ZNF660, ELAVL4, ATPAF2, PIGM, DNAJB2, SEC61A2, PDSS2, SLC43A2, HNRNPAB, KRT86, SRP68, MRPL42, YIPF5, PODXL2, LRSAM1, GARRE1, BLVRA, TRIM13,
TMED1, EIF4E1B, SMPD1, TMSB15B, FCRLB, SMPDL3A, TMX2, AKTIP, VMA12, BRME1, BNIP3L, TUBAP2, HSD17B1, BLOC1S2, DDB1, TRPC5, STAT3, KCNJ6, BICD1, ACTR6, ADCY8, HSD17B7, GEMIN6, TXNRD3, TRIM2,
EIF6, BEND3, LMTK1, MIMS1, GPX1P1, SYT13, LMBRD1, TRADD, MTHFD2, CHST8
